# Dvl3

Organism: Mus musculus
Source: miEAA, NPInter mature

microRNAs (12):
mmu-miR-145a-3p, mmu-miR-1962, mmu-miR-27a-3p, mmu-miR-298-5p, mmu-miR-300-3p, mmu-miR-378a-3p, mmu-miR-423-3p, mmu-miR-432, mmu-miR-485-3p, mmu-miR-709, mmu-miR-763, mmu-miR-93-3p
